Pimelobacter sp.: curated Gene Ontology annotations
Source: UniProt-GOA
Evidence codes: ISS sequence or structural similarity

maltose alpha-D-glucosyltransferase activity (molecular function, GO:0047471)
- treS (Trehalose synthase): enables, ISS
